Transcription factor: SNAPC4 (small nuclear RNA activating complex polypeptide 4)
Species: Homo sapiens
Database: ChEA3 tissue library, liver
Content: genes co-expressed with the factor in samples of this tissue

Co-expressed genes (300):
NDOR1 CHERP ANAPC2 ATP13A1 SETD1A NCOR2 ENTR1 ULK1 LONP1 SCAF1 INTS1 CAD TMEM250 CACTIN HCFC1 NELFB CIZ1 RABL6 INPP5E TCOF1 SETD1B DHX16 DHX37 PTBP1 ARHGAP39
PPP1R26 MAP3K10 GRIN2D FBRSL1 U2AF2 SBF1 NACC1 ZMYND19 MTA1 MYBBP1A UPF1 GMEB2 KRT81 DHX30 MAP2K7 GCN1 TRAF2 CDKN2A LAS1L NCKAP5L DDX23 ATAD3B QSOX2 AVPR2 TRIM28
PRRC2A ZNF598 SEC16A SF3A1 DDX54 DAZAP1 CDK5R2 L1CAM CBX2 USP5 CDC25B KHSRP PRRC2B AP5Z1 NOP2 XAB2 PRPF19 DDX49 LHX5 NOC2L WDR4 DDX51 RP11-428O23.1 DMRTA2 VARS1
AE000658.25 PRPF8 TLX3 RP11-666O2.4 ZNF579 ARFGAP1 TSSK5P RRP1B MYPN RP11-546B8.6 EHMT1 NUP188 IRAK1 BAG6 SENP3 TELO2 XRCC3 BRF1 SRRT ZNF282 NPY4R2 RPL8 CAPN15 PTPRU MGAT5B
PITPNM1 HMGXB3 RRP1 TRMT1 FTSJ3 DPY19L2P5 PSMD3 PPP1R12C BICRA NPLOC4 PKN3 PLEC RP11-350O14.18 ATAD3A HNRNPM POLR2A CH507-42P11.8 ZNF865 APC2 GATAD2A NUP210 BRPF1 ADRM1 LMO1 CENPB
ZNF777 NPY4R NOTCH1 LARP1 MLLT1 BASP1 SNRNP200 PELP1 RIMS4 E4F1 TLE2 EHMT2 CLASRP TKT FOXM1 PDXK HNRNPAB GBX2 RTEL1 EIF3B LRFN4 ABCF1 POLD1 EIF4G1 RAVER1
ZNF707 ZC3H7B RAD51L3-RFFL CRTC1 CSNK1G2 GGA1 SLC7A5 MED24 DCAF15 DVL1 HR FXR2 RP11-958N24.1 CYCSP6 PFAS NLGN3 GPR156 NOC4L CRYBA2 MAU2 RAB35 RFX1 ZMIZ2 REXO1 CCDC9
PKD1 RBM10 KIF7 ZNF142 NSUN2 ANKRD13B HCN2 MAML1 SIX2 RNF31 USP19 NONO PPP2R3B BARHL1 YBX1 ZNF316 JPH3 ELAC2 CLUH ZNF787 SYMPK ZNF628 FAAHP1 SAMD4B RPTOR
MICALL1 RECQL4 VAV2 DHX34 PWP2 PCNX3 HOXC5 POLRMT GTF3C5 RNF44 JADE2 DOT1L PGAM5 PDZD4 ESS2 SMIM45 PDGFRB PTPN23 MED12 CEP131 TWNK NMNAT2 GTPBP3 TNRC18 SCRIB
ABCA2 BRD9 PSMC3IP TAF4 CHRNA9 ZNF384 MAN1B1 MINK1 SPINDOC PKD1P1 ATXN2L SURF6 ATF6B PRPF6 CHAF1A NUP214 ERF GNG13 GJD3 PLCD3 HOXC9 DLX3 GABRQ SH3GL1 SHISAL1
LSM14B PKD1P6 ZNF512B AGAP3 DHX38 UNKL HSD17B1P1 LAMA5 NCLN OGFR AKR1B1 DGKZ TBC1D10B SH3BP5L SIN3B REXO4 SAFB TMEM201 STXBP1 PPP1R37 SAFB2 RSPH4A RP11-31H15.2 CPSF7 ZDHHC8
CTD-2135J3.4 CHTF18 ANKRD63 FIZ1 TSC2 CDK16 CIC KRT9 PPP6R1 DDX31 STIP1 CTB-50L17.10 BTBD2 HSD17B1 SACK1H FOXO6 NOL6 ZNF212 FOXK2 TONSL MED22 SART1 HOXC13 FIBCD1 TAOK2
